# selenium binding

Organism: Arabidopsis thaliana
Source: Gene Ontology annotations
Aspect: molecular function
Evidence codes: IEA electronic annotation

Binding to a selenium (Se) ion.

Genes annotated directly (3):
- SBP1: enables, IEA
- SBP2 (selenium-binding protein 2): enables, IEA
- SBP3 (selenium-binding protein 3): enables, IEA

Identifier: GO:0008430
Parent terms: is a small molecule binding
